Gene set: Positive Regulation of Mitochondrial Translation (GO:0070131)
Species: Homo sapiens
Database: Enrichr library GO Biological Process 2026
Set type: genes annotated to a Gene Ontology biological process
Resource: http://www.geneontology.org/

Genes (14):
- C1QBP (complement C1q binding protein)
- COA3 (cytochrome c oxidase assembly factor 3)
- DDX3X (DEAD-box helicase 3 X-linked)
- FASTKD3 (FASTK mitochondrial RNA regulator 3)
- METTL8 (methyltransferase 8, tRNA N3-cytidine)
- MIEF1 (mitochondrial elongation factor 1)
- MPV17L2 (MPV17 mitochondrial inner membrane protein like 2)
- NGRN (neugrin, neurite outgrowth associated)
- RMND1 (required for meiotic nuclear division 1 homolog)
- RPUSD3 (RNA pseudouridine synthase D3)
- RPUSD4 (RNA pseudouridine synthase D4)
- TACO1 (translational activator of cytochrome c oxidase I)
- TRUB2 (TruB pseudouridine synthase family member 2)
- UQCC2 (ubiquinol-cytochrome c reductase complex assembly factor 2)
